Regulator (lncRNA or gene): LINC00942 (long independently transcribed non-coding RNA 942)
Species: Homo sapiens
Database: LncTarD

Positively regulated targets (1):
- FZD1 (frizzled class receptor 1): Lung adenocarcinoma, ceRNA(miR-5006-5p), WNT signaling pathway(+);cell proliferation(+);cell invasion(+);cell migration(+);apoptosis process(-); PMID 34253104
